Organism: Homo sapiens
Source: DisGeNET, all sources
Class: Disease or Syndrome

Score 0.1 to 0.3 (1):
- SLC29A1 (solute carrier family 29 member 1 (Augustine blood group))

Score below 0.1, mostly text-mined (15):
RHD ABO RHCE FCGR2A FCGR2B GYPA GYPB GYPE HLA-A OCRL SLC10A2 SLC14A1 FCGR2C FIP1L1 CREB3L4

Disease: Erythroblastosis, Fetal
UMLS: C0014761
